Organism: Homo sapiens
Source: MSigDB 2026.2.Hs, KEGG legacy pathways

Members (29):
- CDH1 (cadherin 1)
- TFG (trafficking from ER to golgi regulator)
- KRAS (KRas proto-oncogene, GTPase)
- MAPK3 (mitogen-activated protein kinase 3)
- PPARG (peroxisome proliferator activated receptor gamma)
- TCF7L2 (transcription factor 7 like 2)
- PAX8 (paired box 8)
- MAP2K1 (mitogen-activated protein kinase kinase 1)
- TPM3 (tropomyosin 3)
- LEF1 (lymphoid enhancer binding factor 1)
- RXRA (retinoid X receptor alpha)
- TP53 (tumor protein p53)
- CCDC6 (coiled-coil domain containing 6)
- BRAF (B-Raf proto-oncogene, serine/threonine kinase)
- HRAS (HRas proto-oncogene, GTPase)
- NCOA4 (nuclear receptor coactivator 4)
- RXRG (retinoid X receptor gamma)
- TCF7 (transcription factor 7)
- MYC (MYC proto-oncogene, bHLH transcription factor)
- TCF7L1 (transcription factor 7 like 1)
- CCND1 (cyclin D1)
- MAPK1 (mitogen-activated protein kinase 1)
- RXRB (retinoid X receptor beta)
- TPR (translocated promoter region, nuclear basket protein)
- RET (ret proto-oncogene)
- NRAS (NRAS proto-oncogene, GTPase)
- MAP2K2 (mitogen-activated protein kinase kinase 2)
- CTNNB1 (catenin beta 1)
- NTRK1 (neurotrophic receptor tyrosine kinase 1)

Set: KEGG_THYROID_CANCER
Thyroid cancer. Papillary thyroid carcinoma (PTC), the most frequent neoplasia originating from the thyroid epithelium, accounts for about 80% of all thyroid cancers. Chimeric oncogenes, created by chromosomal rearrangements involving prevalently RET and, to a less extent, NTRK1 loci, are implicated in the development of papillary carcinoma.These are inappropriately expressed and stimulate constitutive signaling, bypassing the need for receptor activation by growth factors. Alternatively, mutant RAS directly stimulates BRAF, whereas mutant BRAF directly stimulates MEK. Of all thyroid cancers, 15-20% are follicular thyroid carcinoma (FTC). The most distinctive molecular features of follicular carcinoma are the prominence of aneuploidy and the high prevalence of RAS mutations and PAX8-PPAR-gamma rearrangements. The PPAR-gamma rearrangement functions through a dominant-negative effect on the transcriptional activity of wild-type PPAR-gamma. The fusion oncoprotein contributes to malignant transformation by targeting several cellular pathways, some of which are normally engaged by PPAR-gamma. Most poorly differentiated and undifferentiated thyroid carcinomas are considered to derive from pre-existing well-differentiated thyroid carcinoma through additional genetic events, including beta-catenin nuclear accumulation and p53 inactivation, but de novo occurrence might also occur.
Exact source: hsa05216
